Relations of Homo sapiens PPP4R2 in MSigDB transcription factor motif sets, through Pathway Commons

PPP4R2 has its expression controlled by LEF1; YY1.